GO term: hydrolase activity, acting on ester bonds
Species: Candida dubliniensis CD36
Database: Gene Ontology annotations
Description: Catalysis of the hydrolysis of any ester bond.
Identifier: GO:0016788
Synonyms: esterase activity
Parent terms: is a hydrolase activity
Child terms with annotated genes: single-stranded DNA endonuclease activity (3); exonuclease activity (15); lipase activity (20); thiolester hydrolase activity (4); RNA endonuclease activity producing 5'-phosphomonoesters, hydrolytic mechanism (7); double-stranded RNA-specific ribonuclease activity (5); phosphoric ester hydrolase activity (52); carboxylic ester hydrolase activity (22)
Aspect: molecular function
Evidence codes: IEA electronic annotation

Genes annotated directly: enables, IEA (6):
CD36_03950, CD36_26510, CD36_29920, CD36_87360, DBR1, RAD2

Further genes annotated to more specific terms (108):
CD36_82870, PHO113, YVH1, PDE2, CD36_16740, CD36_73280, CD36_51770, HAL21, ILS1, TEP1, CD36_64060, CD36_40630, FBP1, SIT4, LIP7, POP2, CD36_62630, PLB3, EXO1, CD36_72560, CD36_24040, CD36_72520, LIP1, CD36_16730, ISC1,
CD36_11570, DTD2, RRP6, CNA1, CD36_73050, SAC1, CD36_52040, CD36_50310, CD36_22490, PTP2, CD36_20410, CD36_82740, PLC1, CD36_25730, APN2, FGR22, CD36_20380, INP51, CD36_11790, LIP8, LIP10, PDE1, NAM2, CDC60, CD36_00400,
PPH21, CD36_11640, CD36_23380, GDE1, CD36_32230, MRE11, PPE1, RNH1, CD36_80530, RAD1, HAL22, CD36_28550, PHO100, LIP3, RAT1, LTP1, MIH1, CD36_28650, CD36_83840, PLB1, CD36_40750, SPO1, PTP3, CD36_08280, CD36_04390,
CD36_21420, PPZ1, PLB4.5, CD36_06630, PLB5, PHO114, CDL1, REX3, MRPL3, TES15, DNA2, CDC14, PLC2, LIP2, CD36_06370, SAL6, PLB2, VAS1, LIP6, CD36_16690, TES1, CD36_50730, PHO81, PHO8, PHO2,
KEM1, LIP4, PPS1, SIW14, LIG1, PHO112, CD36_87370, CCR4
